# TBPL1 (TATA-box binding protein like 1)

Organism: Homo sapiens
Source: ChEA3 tissue library, circulatory
Content: genes co-expressed with the factor in samples of this tissue

Co-expressed genes (300):
AP3S1, DCTN6, ATP6V1D, IER3IP1, BLOC1S2, GTF2A2, MRPS33, DNAJC25-GNG10, SMIM15, SUMO1, TMEM9B, GABARAPL2, COMMD3, CISD2, RPP30, ALG8, C1orf52, GOLT1B, GET1, RSU1, PTS, CDC42EP3, EIF5A2, IFT20, DDAH1,
CDK7, UCHL3, COA6, STMP1, RPF2, CEP20, SBDS, COQ10B, TAF13, ETFRF1, COX20, HIGD1A, SEC61G, TXNL1, UBE2N, DAD1, SCOC, TMEM138, DGUOK, NDUFAF4, BOLA3, UFM1, BLVRA, PIGX, COX16,
SGK1, MB21D2, UBE2E2, HCCS, LSM1, GLIPR1, MINDY3, ZIK1, ARF4, POMP, ZNF271P, MPHOSPH6, SNRNP27, NDUFB6, DNAJC12, C8orf76, TAF12, DPH3, TIMM17A, IMPA1, MYNN, SIX1, TMEM126B, GOLGA7, LAMTOR3,
TATDN3, GTF2F2, DORIP1, MED21, ANXA5, ANKRD42, VCF1, JKAMP, ARPC5, ZMPSTE24, CDK8, CGRRF1, MEAF6, MMADHC, EMC7, GTF2H5, PLGRKT, PSTPIP2, PIP4P2, NDUFAF1, SEC22B, CFAP300, UBE2F, OR7E38P, TMCO1,
REXO2, ARSK, NIF3L1, NRIP3, ELOVL4, ACP1, FAM216A, SLC31A2, SERTAD3, PDE6D, TMBIM4, CNKSR2, PAK1IP1, ARL6, TIPRL, HARBI1, MED7, DYNLT3, SLC25A20, RWDD2B, TMEM167B, AIMP1, TMEM230, PHAX, NIFK,
NDUFC2, ATP6V0E1, MEMO1, DNAJC15, KCTD1, TMEM267, AKAP7, SEC61B, CTC-359D24.3, NUDT11, NPTN, NDUFB3, ACBD3, ZBED11, LRP12, SRP19, C8orf48, SRPRB, ABRAXAS2, APOO, NXT2, YIPF1, EDA2R, LRRIQ1, TXN,
OSTC, ARL8B, BUD31, DYNLL1, TRMT10A, LACTB, TMEM14A, MRPL32, LIN7B, ADO, RSL24D1, FAS, TMEM70, SDHAF3, MORF4L2, SPRYD7, TXNDC9, LYRM4, MTRF1L, C2orf76, UNC50, LSM6, POLE4, DYNLT1, STX8,
ADK, IAH1, B4GALT1, KIF3A, RGS16, IKBIP, RWDD4, ANAPC13, SMIM19, LRTM3, SUGCT, PRDX4, TNFAIP8, GNPNAT1, ATP6V1H, ATP6AP2, APOBEC3C, MSANTD3, ARL14EP, TENT4B, ASNSD1, SKP1, ELMOD2, SLC25A32, HPF1,
MRPL18, DERL2, SFR1, THAP10, CIART, ISCA1, AK6, DPM1, NDUFS4, TCEAL7, GRPEL1, FKBP14, PSMD12, COX7B, UBLCP1, DSTNP2, RIOX2, MOSPD1, NIPSNAP3A, NIT2, VIL1, FAM229B, C5orf15, MCTS1, RABEPK,
SLAMF9, DTD2, FAM120AOS, DENND10, MORN2, STARD3NL, SELENOF, ATP5MK, FXN, KDELR2, DERL1, PDCD1LG2, TRMT11, COXFA4, ARMC10, CCDC126, PPP1R11, AC025335.1, S100A11, OAT, NRBF2, SERP2, SMIM11B, TSLIG1, HOATZ,
COX7A2L, B3GALT1, UBE2V2, MIOS, LYSMD1, TMEM237, DPY30, WASHC3, MRPS35, TRAPPC4, RBM7, VPS37A, TMEM41A, DRC9, HSPB2, MRPL39, TXNL4B, UAP1, CPNE8, ZFAND2A, LEKR1, C6orf62, C15orf61, HDDC2, TES,
GSTZ1, NKIRAS1, WTAP, ELOA, STRADB, THAP1, ARL3, MFSD2A, PDCD10, DCAF13, SELENOS, VLDLR, TVP23B, GGPS1, ATP6V1G1, LSM3, RARS2, VPS29, LGALS3, PDCD5, MOB4, ATOX1, CALM2, DCPH1, FKBP7
